# positive regulation of axo-dendritic protein transport

Organism: Rattus norvegicus
Source: Gene Ontology annotations
Aspect: biological process
Evidence codes: IMP mutant phenotype

Any process that activates or increases the frequency, rate or extent of axo-dendritic protein transport.

Genes annotated directly (1):
- Kif3a (kinesin family member 3a): involved in, IMP PMID:20694152

Identifier: GO:1905128
Synonyms: up regulation of axo-dendritic protein transport; up-regulation of axo-dendritic protein transport; upregulation of axo-dendritic protein transport
Parent terms: is a positive regulation of intracellular protein transport; is a regulation of axo-dendritic protein transport
Regulates: positively regulates axo-dendritic protein transport
